Organism: Homo sapiens
Source: TransmiR v3, ChIP-seq

Level 1: binding at a predicted promoter (23):
- hsa-mir-10396a
- hsa-mir-10399
- hsa-mir-1284
- hsa-mir-28
- hsa-mir-3648-2
- hsa-mir-3680-1
- hsa-mir-4308
- hsa-mir-4439
- hsa-mir-4479
- hsa-mir-4513
- hsa-mir-4726
- hsa-mir-4734
- hsa-mir-4772
- hsa-mir-4795
- hsa-mir-5690
- hsa-mir-5692b
- hsa-mir-582
- hsa-mir-612
- hsa-mir-629
- hsa-mir-635
- hsa-mir-6797
- hsa-mir-7159
- hsa-mir-7703

Level 2: binding at a promoter supported by high-throughput data (4):
hsa-mir-7706, hsa-mir-3150a, hsa-mir-5000, hsa-mir-6831

Transcription factor: STAT4 (signal transducer and activator of transcription 4)
